Organism: Homo sapiens
Source: miEAA, GO Annotations indirect mature

microRNAs (1):
hsa-miR-615-3p

microRNA set: heparan-alpha-glucosaminide N-acetyltransferase activity (GO:0015019)
